PC(22:1(13Z)/22:1(13Z))
Homo sapiens, Harmonizome dataset HMDB Metabolites of Enzymes

Link: http://www.hmdb.ca/metabolites/HMDB08578
Set type: metabolite
Association: protein-metabolite associations by manual literature curation
Measurement: association by literature curation

Genes (77):
- PLSCR4 (phospholipid scramblase 4)
- PLA2G6 (phospholipase A2 group VI)
- PLSCR2 (phospholipid scramblase 2)
- ATP8B1 (ATPase phospholipid transporting 8B1)
- PLA2G4C (phospholipase A2 group IVC)
- ATP10D (ATPase phospholipid transporting 10D (putative))
- PITPNA (phosphatidylinositol transfer protein alpha)
- PLA2G15 (phospholipase A2 group XV)
- PLA2G12B (phospholipase A2 group XIIB)
- ABCB4 (ATP binding cassette subfamily B member 4)
- ATP11B (ATPase phospholipid transporting 11B (putative))
- PLA2G4B (phospholipase A2 group IVB)
- SGMS1 (sphingomyelin synthase 1)
- PLA2G2E (phospholipase A2 group IIE)
- PLA2G4F (phospholipase A2 group IVF)
- PLB1 (phospholipase B1)
- PLA2G5 (phospholipase A2 group V)
- CLC (Charcot-Leyden crystal galectin)
- PLSCR3 (phospholipid scramblase 3)
- ATP9A (ATPase phospholipid transporting 9A)
- PLA2G12A (phospholipase A2 group XIIA)
- ATP10A (ATPase phospholipid transporting 10A (putative))
- PCYT1A (phosphate cytidylyltransferase 1A, choline)
- LPCAT3 (lysophosphatidylcholine acyltransferase 3)
- ATP8A1 (ATPase phospholipid transporting 8A1)
- PLD3 (phospholipase D family member 3)
- LCAT (lecithin-cholesterol acyltransferase)
- LRAT (lecithin retinol acyltransferase)
- PEBP1 (phosphatidylethanolamine binding protein 1)
- LPCAT1 (lysophosphatidylcholine acyltransferase 1)
- PCTP (phosphatidylcholine transfer protein)
- PLA2G2A (phospholipase A2 group IIA)
- PLD2 (phospholipase D2)
- PCYT1B (phosphate cytidylyltransferase 1B, choline)
- PLA2G4D (phospholipase A2 group IVD)
- PLA2G10 (phospholipase A2 group X)
- PLD6 (phospholipase D family member 6)
- ATP8A2 (ATPase phospholipid transporting 8A2)
- APOA5 (apolipoprotein A5)
- PLA2G4E (phospholipase A2 group IVE)
- PLA2G4A (phospholipase A2 group IVA)
- PLA2G2C (phospholipase A2 group IIC)
- PITPNM3 (PITPNM family member 3)
- PLA2G2D (phospholipase A2 group IID)
- CHKA (choline kinase alpha)
- PLA2G3 (phospholipase A2 group III)
- PLCD3 (phospholipase C delta 3)
- ATP8B4 (ATPase phospholipid transporting 8B4 (putative))
- CEPT1 (choline/ethanolamine phosphotransferase 1)
- PLSCR5 (phospholipid scramblase family member 5)
- PLTP (phospholipid transfer protein)
- PNPLA6 (patatin like domain 6, lysophospholipase)
- PLD4 (phospholipase D family member 4)
- PTDSS1 (phosphatidylserine synthase 1)
- ATP11C (ATPase phospholipid transporting 11C (ATP11C blood group))
- PLSCR1 (phospholipid scramblase 1)
- PLD1 (phospholipase D1)
- ATP8B2 (ATPase phospholipid transporting 8B2)
- ATP10B (ATPase phospholipid transporting 10B (putative))
- SGMS2 (sphingomyelin synthase 2)
- PEMT (phosphatidylethanolamine N-methyltransferase)
- BDH1 (3-hydroxybutyrate dehydrogenase 1)
- PITPNB (phosphatidylinositol transfer protein beta)
- LPCAT2 (lysophosphatidylcholine acyltransferase 2)
- PLA2G2F (phospholipase A2 group IIF)
- PITPNM1 (phosphatidylinositol transfer protein membrane associated 1)
- SCGB1A1 (secretoglobin family 1A member 1)
- MOGAT2 (monoacylglycerol O-acyltransferase 2)
- CHPT1 (choline phosphotransferase 1)
- LYPLA2 (lysophospholipase 2)
- ATP11A (ATPase phospholipid transporting 11A)
- PEBP4 (phosphatidylethanolamine binding protein 4)
- LYPLA1 (lysophospholipase 1)
- PITPNM2 (phosphatidylinositol transfer protein membrane associated 2)
- PLA2G1B (phospholipase A2 group IB)
- ARFGAP1 (ARF GTPase activating protein 1)
- ATP8B3 (ATPase phospholipid transporting 8B3)
